Organism: Homo sapiens
Source: Enrichr library BioPlex 2017
Set type: proteins that physically interact with the named protein or belong to its complex
Resource: http://bioplex.hms.harvard.edu/

Genes (40):
ANKRD40, BRIP1, C5orf34, CCT2, CCT4, DTL, EDRF1, ELP6, ESPL1, FMN2, GEMIN5, GNB1L, HPS5, IFT122, ITSN1, KIF1A, LOC100294349, LSS, MKS1, PAK5, PER1, PI4K2B, PLP1, PPM1A, PPP2R5D,
PRAME, PREPL, RTEL1, SHPK, SMG8, TAFA3, TPRKB, TRIM65, TUBA1A, TUBA4A, TUBB3, TUBB8, USP54, ZMYM2, ZNF414

Gene set: PDDC1
